Gene list: CHL1 interactions
Species: Homo sapiens
Database: Harmonizome dataset Reactome Pathways 2014
Link: http://www.reactome.org/PathwayBrowser/#/R-HSA-447041
Set type: pathway

Genes (9):
- HSPA8 (heat shock protein family A (Hsp70) member 8)
- CHL1 (cell adhesion molecule L1 like)
- ANK1 (ankyrin 1)
- ITGA1 (integrin subunit alpha 1)
- NRP1 (neuropilin 1)
- CNTN6 (contactin 6)
- ITGA10 (integrin subunit alpha 10)
- ITGA2 (integrin subunit alpha 2)
- ITGB1 (integrin subunit beta 1)
